# increased midbrain apoptosis

Organism: Mus musculus
Source: Mouse Genome Informatics, Mammalian Phenotype annotations of single-gene genotypes

increase in the number of cells of the midbrain undergoing programmed cell death

Genes whose perturbation gives this phenotype (3):
- Cdkn1c (cyclin dependent kinase inhibitor 1C): Cdkn1c<tm1Bbd>/Cdkn1c<tm1Bbd> PMID:14671317
- Nr4a2 (nuclear receptor subfamily 4, group A, member 2): Nr4a2<tm1Omc>/Nr4a2<tm1Omc> PMID:9520484
- Vac14 (Vac14 homolog (S. cerevisiae)): Vac14<Gt(RRP155)Byg>/Vac14<Gt(RRP155)Byg> PMID:17956977

Identifier: MP:0012503
Synonyms: increased mesencephalon apoptosis
Parent terms: is a increased brain apoptosis
